# absent estrous cycle

Organism: Mus musculus
Source: Mouse Genome Informatics, Mammalian Phenotype annotations of single-gene genotypes

failure of female animals to enter or progress through the estrous cycle

Genes whose perturbation gives this phenotype (36):
- Lepr (leptin receptor): Lepr<db>/Lepr<db> PMID:378276; Lepr<db>/Lepr<db> PMID:20068132; Lepr<tm4Mgmj>/Lepr<tm4Mgmj> PMID:20068132; 1 more
- Esr1 (estrogen receptor 1 (alpha)): Esr1<tm1.1Mma>/Esr1<tm1.1Mma> PMID:10976058; Esr1<tm3.1Ksk>/Esr1<tm3.1Ksk> PMID:21873215
- Lhx9 (LIM homeobox protein 9): Lhx9<tm1Lmgd>/Lhx9<tm1Lmgd> PMID:10706291
- Foxo3 (forkhead box O3): Foxo3<tm1.1Rdp>/Foxo3<tm1.1Rdp> PMID:12855809
- Lhb (luteinizing hormone beta): Lhb<tm1Kmr>/Lhb<tm1Kmr> PMID:17350160
- Fshr (follicle stimulating hormone receptor): Fshr<tm1Mha>/Fshr<tm1Mha> PMID:10803590; Fshr<tm1Saco>/Fshr<+> PMID:12135868; Fshr<tm1Saco>/Fshr<tm1Saco> PMID:11089565; 1 more
- Cftr (CF transmembrane conductance regulator): Cftr<tm1Unc>/Cftr<tm1Unc> PMID:18325992; Cftr<tm1Kth>/Cftr<tm1Kth> PMID:18325992
- Kiss1 (KiSS-1 metastasis-suppressor): Kiss1<tm1Coll>/Kiss1<tm1Coll> PMID:17563351; Kiss1<tm1Rla>/Kiss1<tm1Rla> PMID:17595229
- Nr2f2 (nuclear receptor subfamily 2, group F, member 2): Nr2f2<tm1Tsa>/Nr2f2<+> PMID:15890675
- Egr1 (early growth response 1): Egr1<tm1Jmi>/Egr1<tm1Jmi> PMID:8703054
- Lats1 (large tumor suppressor): Lats1<tm1Tx>/Lats1<tm1Tx> PMID:9988269
- Vgf (VGF nerve growth factor inducible): Vgf<tm1Srjs>/Vgf<tm1Srjs> PMID:10433265
- Per1 (period circadian clock 1): Per1<tm1Brd>/Per1<tm1Brd> PMID:18367514
- Gclm (glutamate-cysteine ligase, modifier subunit): Gclm<tm1Tjka>/Gclm<tm1Tjka> PMID:26083875
- Cyp27b1 (cytochrome P450, family 27, subfamily b, polypeptide 1): Cyp27b1<tm1Dgo>/Cyp27b1<tm1Dgo> PMID:11416220
- Afp (alpha fetoprotein): Afp<tm2Ibmm>/Afp<tm2Ibmm> PMID:12297623; Afp<tm1Ibmm>/Afp<tm1Ibmm> PMID:12297623
- Foxa2 (forkhead box A2): Foxa2<tm1Dnl>/Foxa2<+> PMID:8069910
- Irs2 (insulin receptor substrate 2): Irs2<tm1Mfw>/Irs2<tm1Mfw> PMID:11014193
- Tshr (thyroid stimulating hormone receptor): Tshr<hyt>/Tshr<hyt> PMID:11690529
- Ptprs (protein tyrosine phosphatase receptor type S): Ptprs<tm1Mtr>/Ptprs<tm1Mtr> PMID:10080191
- Cebpb (CCAAT/enhancer binding protein beta): Cebpb<tm1Pfj>/Cebpb<tm1Pfj> PMID:9303532
- Lhcgr (luteinizing hormone/choriogonadotropin receptor): Lhcgr<tm1Hht>/Lhcgr<tm1Hht> PMID:11145748; Lhcgr<tm1Zmlei>/Lhcgr<tm1Zmlei> PMID:11145749
- Per2 (period circadian clock 2): Per2<tm1Brd>/Per2<tm1Brd> PMID:18367514
- Npr2 (natriuretic peptide receptor 2): Npr2<tm1Gar>/Npr2<tm1Gar> PMID:15572448
- Npc1 (NPC intracellular cholesterol transporter 1): Npc1<m1N>/Npc1<m1N> PMID:15105438
- Faap100 (Fanconi anemia core complex associated protein 100): Faap100<em1Jzc>/Faap100<em1Jzc> PMID:37580696
- Ggt1 (gamma-glutamyltransferase 1): Ggt1<tm1Zuk>/Ggt1<tm1Zuk> PMID:11089562
- Fancl (Fanconi anemia, complementation group L): Fancl<gcd>/Fancl<gcd> PMID:8373945
- Timp1 (tissue inhibitor of metalloproteinase 1): Timp1<tm1Pds>/Timp1<tm1Pds> PMID:10952938
- Gnrhr (gonadotropin releasing hormone receptor): Gnrhr<Gt(181A6)Cmhd>/Gnrhr<Gt(181A6)Cmhd> PMID:20068010; Gnrhr<hh>/Gnrhr<hh> PMID:22918878
- Postn (periostin, osteoblast specific factor): Postn<tm1Sjc>/Postn<tm1Sjc> PMID:16314533
- Sirt1 (sirtuin 1): Sirt1<tm1Mcby>/Sirt1<tm1Mcby> PMID:12482959
- Fshb (follicle stimulating hormone beta): Fshb<tm1Zuk>/Fshb<tm1Zuk> PMID:9020850
- Cyp7b1 (cytochrome P450, family 7, subfamily b, polypeptide 1): Cyp7b1<tm1Lth>/Cyp7b1<tm1Lth> PMID:15710898
- Atm (ataxia telangiectasia mutated): Atm<tm1Awb>/Atm<tm1Awb> PMID:8689683
- Kiss1r (KISS1 receptor): Kiss1r<tm1Coll>/Kiss1r<tm1Coll> PMID:14573733; Kiss1r<tm1Rla>/Kiss1r<tm1Rla> PMID:17595229

Identifier: MP:0009009
Synonyms: absence of estrous cycle; absence of estrous cycling; absent estrus cycle; absent oestrous cycle; acyclic females; estrous acyclicity
Parent terms: is a abnormal estrous cycle
